negative regulation of interleukin-2 production
Bos taurus, Gene Ontology annotations

Any process that stops, prevents, or reduces the frequency, rate, or extent of interleukin-2 production.

Identifier: GO:0032703
Synonyms: down regulation of interleukin-2 production; down-regulation of interleukin-2 production; downregulation of interleukin-2 production; negative regulation of IL-2 production
Parent terms: is a negative regulation of cytokine production; is a regulation of interleukin-2 production
Regulates: negatively regulates interleukin-2 production
Aspect: biological process
Evidence codes: IBA biological aspect of ancestor; IEA electronic annotation; ISS sequence or structural similarity

Genes annotated directly (2):
- VSIG4 (V-set and immunoglobulin domain containing 4): involved in, IEA; IBA
- ZFP36 (ZFP36 ring finger protein): involved in, IEA; ISS

Genes annotated directly: involved in, IEA (12):
- NR1H4 (nuclear receptor subfamily 1 group H member 4)
- FOXP3 (forkhead box P3)
- HDAC7 (histone deacetylase 7)
- HOMER3 (homer scaffold protein 3)
- PTPRC (protein tyrosine phosphatase receptor type C)
- TBX21 (T-box transcription factor 21)
- NAV3 (neuron navigator 3)
- GPR174 (G protein-coupled receptor 174)
- KAT5 (lysine acetyltransferase 5)
- TNFAIP3 (TNF alpha induced protein 3)
- CD34 (CD34 molecule)
- LAPTM5 (lysosomal protein transmembrane 5)
